Organism: Homo sapiens
Source: Enrichr library GeDiPNet 2023
Set type: genes associated with a disease
Resource: http://gedipnet.bicnirrh.res.in/

Genes (30):
- SLC18A3 (solute carrier family 18 member A3)
- LGI4 (leucine rich repeat LGI family member 4)
- MYPN (myopalladin)
- ERCC2 (ERCC excision repair 2, TFIIH core complex helicase subunit)
- KLHL41 (kelch like family member 41)
- ERCC1 (ERCC excision repair 1, endonuclease non-catalytic subunit)
- RAPSN (receptor associated protein of the synapse)
- GBE1 (1,4-alpha-glucan branching enzyme 1)
- KLHL40 (kelch like family member 40)
- GLE1 (GLE1 RNA export mediator)
- ASCC1 (activating signal cointegrator 1 complex subunit 1)
- NEB (nebulin)
- NUP88 (nucleoporin 88)
- NEK9 (NIMA related kinase 9)
- CHRNG (cholinergic receptor nicotinic gamma subunit)
- GBA1 (glucosylceramidase beta 1)
- TPM3 (tropomyosin 3)
- MUSK (muscle associated receptor tyrosine kinase)
- ACTA1 (actin alpha 1, skeletal muscle)
- CHRND (cholinergic receptor nicotinic delta subunit)
- DOK7 (docking protein 7)
- CNTNAP1 (contactin associated protein 1)
- KIF5C (kinesin family member 5C)
- TPM2 (tropomyosin 2)
- RYR1 (ryanodine receptor 1)
- KBTBD13 (kelch repeat and BTB domain containing 13)
- MYOD1 (myogenic differentiation 1)
- CHRNA1 (cholinergic receptor nicotinic alpha 1 subunit)
- ERCC5 (ERCC excision repair 5, endonuclease)
- CNTN1 (contactin 1)

Gene set: Pena Shokeir Syndrome
